Blue cone monochromatism
Homo sapiens, Enrichr library Rare Diseases AutoRIF ARCHS4 Predictions

Set type: genes associated with a disease
Resource: https://amp.pharm.mssm.edu/geneshot/

Genes (200):
ABCC8, ACAT1, ACTA1, ACTN2, ADCYAP1, ADPRHL1, ADSS1, AKAP6, ALPK3, AMPD1, ANKRD2, ANKRD23, ANKRD40, ANO5, APOBEC2, ART3, ASB10, ASB11, ATP1B4, ATP2A1, BCO1, BEST3, BMP5, C10orf71, CA3,
CACNA1S, CACNG1, CADPS, CALML6, CAND2, CASQ1, CASQ2, CASR, CAVIN4, CBX5, CD200, CEP85, CFL2, CIROZ, CKM, CKMT2, CMYA5, COQ8A, COX6A2, CSNK1A1, CSRP3, CUTC, CYYR1, DHRS7C, DUSP26,
ENO3, ERO1B, FAM171B, FBP2, FBXO40, FFAR4, FHL1, FITM1, FXYD2, G6PC2, GAD2, GNAT1, GNPDA1, GRIP2, HADH, HADHB, HHATL, HRC, HSD17B14, IAPP, INS-IGF2, IQCF3, JPH1, JPH2, KCNJ11,
KCNK16, KLHL31, KLHL38, KLHL40, KLHL41, LDB3, LIN7C, LMOD2, LRRC14B, LRRC2, LRRC39, LYPD1, MAFA, MB, MFRP, MYADML2, MYBPC1, MYBPC2, MYF6, MYH2, MYH7, MYL1, MYL3, MYLK2, MYO18B,
MYOM1, MYOM2, MYOM3, MYOT, MYOZ1, MYOZ2, MYOZ3, MYPN, NDUFS1, NEB, NEUROD1, NMRK2, NRAP, NT5C1A, NUDT9, OBSCN, PAIP2B, PALS2, PARVB, PCCB, PCLO, PCSK1, PDE4DIP, PDLIM3, PDX1,
PEBP4, PERM1, PFKFB2, PFKM, PGAM2, PLPP7, PPP1R3A, PPP1R3C, PPP2R3A, PRKAA2, PTEN, PTPN3, PYGM, RAB22A, RBM24, RGR, RLBP1, RP11-1074O12.1, RP11-504P24.3, RP11-766F14.2, RPL3L, RRAGD, RYR1, SAR1B, SCG3,
SCGN, SCN4A, SEMA6C, SETBP1, SGCA, SGCG, SH3BGR, SHISAL2B, SLC22A8, SLC25A34, SLC25A4, SLC30A8, SLN, SMAD1, SMCO1, SMPX, SMTNL1, SMTNL2, SMYD1, SRP9, STAC3, STYXL2, SYNPO2L, SYPL2, SYT14,
TBC1D24, TCAP, TMED6, TMEM33, TMEM38A, TMOD1, TMOD4, TNNC1, TNNC2, TNNI2, TNNT1, TNNT3, TRDN, TRIM54, TSPYL1, TXLNB, UNC45B, UQCRC1, USP13, USP2, VDAC3, WI2-1896O14.1, XIRP1, XIRP2, ZNF483
